Organism: Homo sapiens
Source: DisGeNET, all sources
Class: Disease or Syndrome

Score 0.3 or more (17):
TLR4, HBEGF, NOS3, ACADM, ALDH2, ENO1, HSPA9, LGALS2, LTF, NOS2, OAT, SOD2, SORD, AKR1A1, PARK7, CRYL1, SNAI3

Score 0.1 to 0.3 (24):
- EGF (epidermal growth factor)
- TNF (tumor necrosis factor)
- TLR2 (toll like receptor 2)
- CD14 (CD14 molecule)
- IKBKG (inhibitor of nuclear factor kappa B kinase regulatory subunit gamma)
- TLR9 (toll like receptor 9)
- PARP1 (poly(ADP-ribose) polymerase 1)
- CD40 (CD40 molecule)
- CD40LG (CD40 ligand)
- IL1B (interleukin 1 beta)
- IL10 (interleukin 10)
- IL10RB (interleukin 10 receptor subunit beta)
- IL18 (interleukin 18)
- MUC2 (mucin 2, oligomeric mucus/gel-forming)
- PTAFR (platelet activating factor receptor)
- TJP1 (tight junction protein 1)
- TLR1 (toll like receptor 1)
- TLR3 (toll like receptor 3)
- TLR5 (toll like receptor 5)
- TLR6 (toll like receptor 6)
- TLR7 (toll like receptor 7)
- TUBB (tubulin beta class I)
- BANP (BTG3 associated nuclear protein)
- ADCY4 (adenylate cyclase 4)

Score below 0.1, mostly text-mined (62):
- VEGFA (vascular endothelial growth factor A)
- MBL2 (mannose binding lectin 2)
- EPO (erythropoietin)
- HGF (hepatocyte growth factor)
- IL6 (interleukin 6)
- MIF (macrophage migration inhibitory factor)
- LGR5 (leucine rich repeat containing G protein-coupled receptor 5)
- SIGIRR (single Ig and TIR domain containing)
- NOD2 (nucleotide binding oligomerization domain containing 2)
- NDUFS7 (NADH:ubiquinone oxidoreductase core subunit S7)
- ACTA1 (actin alpha 1, skeletal muscle)
- ALB (albumin)
- ARRB2 (arrestin beta 2)
- ASL (argininosuccinate lyase)
- CAV1 (caveolin 1)
- CPS1 (carbamoyl-phosphate synthase 1)
- CRHR1 (corticotropin releasing hormone receptor 1)
- CRHR2 (corticotropin releasing hormone receptor 2)
- CRP (C-reactive protein)
- SLC25A10 (solute carrier family 25 member 10)
- CTNNB1 (catenin beta 1)
- DEFA6 (defensin alpha 6)
- DEFB4A (defensin beta 4A)
- EGFR (epidermal growth factor receptor)
- FCGRT (Fc gamma receptor and transporter)
- FCN1 (ficolin 1)
- GLRX (glutaredoxin)
- HMGB1 (high mobility group box 1)
- FOXA1 (forkhead box A1)
- IGF1 (insulin like growth factor 1)
- IL4 (interleukin 4)
- IL4R (interleukin 4 receptor)
- IL11 (interleukin 11)
- IL17A (interleukin 17A)
- IRF5 (interferon regulatory factor 5)
- SMAD7 (SMAD family member 7)
- MAP3K5 (mitogen-activated protein kinase kinase kinase 5)
- MMP3 (matrix metallopeptidase 3)
- MT-CO2 (mitochondrially encoded cytochrome c oxidase II)
- PPARG (peroxisome proliferator activated receptor gamma)
- MAPK8 (mitogen-activated protein kinase 8)
- PTGS2 (prostaglandin-endoperoxide synthase 2)
- REN (renin)
- SLC10A2 (solute carrier family 10 member 2)
- TGFB2 (transforming growth factor beta 2)
- THBD (thrombomodulin)
- VIP (vasoactive intestinal peptide)
- NR1I2 (nuclear receptor subfamily 1 group I member 2)
- CLDN2 (claudin 2)
- CCR9 (C-C motif chemokine receptor 9)
- IL22 (interleukin 22)
- IL23A (interleukin 23 subunit alpha)
- TOLLIP (toll interacting protein)
- ATG16L1 (autophagy related 16 like 1)
- DEFB103B (defensin beta 103B)
- IL33 (interleukin 33)
- IL23R (interleukin 23 receptor)
- DEFB103A (defensin beta 103A)
- MIR431 (microRNA 431)
- DEFB4B (defensin beta 4B)
- MIR1290 (microRNA 1290)
- MTCO2P12 (MT-CO2 pseudogene 12)

Disease: Necrotizing Enterocolitis
UMLS: C0520459
